Gene list: BL1115 (CENPJ)
Species: Homo sapiens
Database: Harmonizome dataset NURSA Protein Complexes
Set type: protein complex
Association: protein-protein complex associations by identification of protein in complex recovered using IP-MS
Measurement: protein complex by immuno-precipitation followed by mass spectrometry

Genes (94):
- ACTG2 (actin gamma 2, smooth muscle)
- AFF4 (ALF transcription elongation factor 4)
- AMER1 (APC membrane recruitment protein 1)
- APC (APC regulator of Wnt signaling pathway)
- ARHGEF2 (Rho/Rac guanine nucleotide exchange factor 2)
- ARNT (aryl hydrocarbon receptor nuclear translocator)
- BAG4 (BAG cochaperone 4)
- C4B (complement C4B (Chido/Rodgers blood group))
- CACNA1E (calcium voltage-gated channel subunit alpha1 E)
- CCT2 (chaperonin containing TCP1 subunit 2)
- CCT7 (chaperonin containing TCP1 subunit 7)
- CDC42BPA (CDC42 binding protein kinase alpha)
- CDC42BPB (CDC42 binding protein kinase beta)
- CEP170 (centrosomal protein 170)
- CLIP1 (CAP-Gly domain containing linker protein 1)
- CPAP (centrosome assembly and centriole elongation protein)
- DCAF1 (DDB1 and CUL4 associated factor 1)
- DCAF11 (DDB1 and CUL4 associated factor 11)
- DDX39A (DExD-box helicase 39A)
- DES (desmin)
- DNM1L (dynamin 1L)
- DNM2 (dynamin 2)
- EDC4 (enhancer of mRNA decapping 4)
- EEF1A1 (eukaryotic translation elongation factor 1 alpha 1)
- EEF1A2 (eukaryotic translation elongation factor 1 alpha 2)
- EIF4A3 (eukaryotic translation initiation factor 4A3)
- EIF4G1 (eukaryotic translation initiation factor 4 gamma 1)
- EPRS1 (glutamyl-prolyl-tRNA synthetase 1)
- FAM89B (family with sequence similarity 89 member B)
- FEN1 (flap structure-specific endonuclease 1)
- FKBP15 (FKBP prolyl isomerase family member 15)
- FLNA (filamin A)
- GAPVD1 (GTPase activating protein and VPS9 domains 1)
- GART (phosphoribosylglycinamide formyltransferase, phosphoribosylglycinamide synthetase, phosphoribosylaminoimidazole synthetase)
- GOLGA2 (golgin A2)
- GOLGA4 (golgin A4)
- GTF2I (general transcription factor IIi)
- HCFC1 (host cell factor C1)
- HNRNPK (heterogeneous nuclear ribonucleoprotein K)
- HSP90AA1 (heat shock protein 90 alpha family class A member 1)
- HSP90AB1 (heat shock protein 90 alpha family class B member 1)
- HSPA1B (heat shock protein family A (Hsp70) member 1B)
- HSPA1L (heat shock protein family A (Hsp70) member 1 like)
- HSPA2 (heat shock protein family A (Hsp70) member 2)
- HSPA5 (heat shock protein family A (Hsp70) member 5)
- HSPA6 (heat shock protein family A (Hsp70) member 6)
- HSPA8 (heat shock protein family A (Hsp70) member 8)
- IL12B (interleukin 12B)
- IREB2 (iron responsive element binding protein 2)
- KIF2A (kinesin family member 2A)
- L2HGDH (L-2-hydroxyglutarate dehydrogenase)
- MAD1L1 (mitotic arrest deficient 1 like 1)
- MATR3 (matrin 3)
- MTCL1 (microtubule crosslinking factor 1)
- MTREX (Mtr4 exosome RNA helicase)
- NCAPD2 (non-SMC condensin I complex subunit D2)
- NCAPG (non-SMC condensin I complex subunit G)
- NUCLEOLIN (nucleolin multifunctional protein)
- NUP153 (nucleoporin 153)
- NUP155 (nucleoporin 155)
- NUP50 (nucleoporin 50)
- PARP1 (poly(ADP-ribose) polymerase 1)
- PCBP2 (poly(rC) binding protein 2)
- PCBP3 (poly(rC) binding protein 3)
- PDCD10 (programmed cell death 10)
- PDCD5 (programmed cell death 5)
- PFKP (phosphofructokinase, platelet)
- PLOD3 (procollagen-lysine,2-oxoglutarate 5-dioxygenase 3)
- PRDX1 (peroxiredoxin 1)
- PTPRD (protein tyrosine phosphatase receptor type D)
- RBM22 (RNA binding motif protein 22)
- RPIA (ribose 5-phosphate isomerase A)
- RPLP0 (ribosomal protein lateral stalk subunit P0)
- RPLP2 (ribosomal protein lateral stalk subunit P2)
- RUVBL1 (RuvB like AAA ATPase 1)
- S100P (S100 calcium binding protein P)
- SCLY (selenocysteine lyase)
- SMC2 (structural maintenance of chromosomes 2)
- THAP12 (THAP domain containing 12)
- TNK2 (tyrosine kinase non receptor 2)
- TP53BP1 (tumor protein p53 binding protein 1)
- TPR (translocated promoter region, nuclear basket protein)
- TTK (TTK protein kinase)
- TUBA1C (tubulin alpha 1c)
- TUBA3E (tubulin alpha 3e)
- TUBB (tubulin beta class I)
- TUBB2A (tubulin beta 2A class IIa)
- TUBB6 (tubulin beta 6 class V)
- U2AF1 (U2 small nuclear RNA auxiliary factor 1)
- UBTFL5 (UBTF like 5 (pseudogene))
- VIM (vimentin)
- YBX1 (Y-box binding protein 1)
- ZBTB21 (zinc finger and BTB domain containing 21)
- ZNF574 (zinc finger protein 574)
